anoxia
Mus musculus, Mouse Genome Informatics, Mammalian Phenotype annotations of single-gene genotypes

absence or almost complete absence of oxygen from inspired gases, in blood or tissues

Identifier: MP:0002316
Parent terms: is a abnormal oxygen level

Genes whose perturbation gives this phenotype (5):
- Ecel1 (endothelin converting enzyme-like 1): Ecel1<tm1Jroh>/Ecel1<tm1Jroh> PMID:10400672
- Hoxa1 (homeobox A1): Hoxa1<tm1Ipc>/Hoxa1<tm1Ipc> PMID:1680563
- Mapk8ip3 (mitogen-activated protein kinase 8 interacting protein 3): Mapk8ip3<tm1Rjd>/Mapk8ip3<tm1Rjd> PMID:12897243
- Th (tyrosine hydroxylase): Th<tm1Tna>/Th<tm1Tna> PMID:7592982
- Xbp1 (X-box binding protein 1): Xbp1<tm1Nogu>/Xbp1<tm1Nogu> PMID:10425189
